Organism: Homo sapiens
Source: ChEA3 tissue library, retina
Content: genes co-expressed with the factor in samples of this tissue

Co-expressed genes (300):
RP11-407P18.1, OR12D3, CYP3A4, LGALS14, CTSLP2, TPTE2P6, IFNW1, GOLGA6L22, GLYAT, SLC22A16, KRT17P5, NUDT16L2P, CYSLTR2, DUSP11, MTND5P28, LRRC18, GMFG, BCORP1, MTND2P32, PEX12P1, RP11-678L1.1, MTERF1, HEMGN, C4orf17, ZP2,
IL2RA, CFTR, RP11-78H18.2, RP1-274L7.4, SSX7, HNRNPA1P24, SERTAD4BP, OR10H4, RP11-64C12.3, RP11-40H19.1, OR52J3, IARS2P1, OR11J5P, MTND1P2, MTND2P20, WARS2P1, AOC1, ZCWPW1, RXYLT1, DEFB132, MTND4LP5, IL23R, XX-CR54.1, RP1-217P22.2, OAS2,
MTND4P1, RPL17P17, MTCYBP17, ZNF169, MTCYBP27, RP11-597K23.1, EPS15P1, MTND4P4, TCHHL1, LMO2, CYCSP5, MTATP6P7, MTND1P16, OR52D1, MTCO2P5, EMCN, ADCY10, TESMIN, GCSAML, RP11-480G7.3, RP11-339A11.1, CALCRL, ELMO2P1, MTND3P22, OR9L1P,
OR10J3, HNRNPA3P14, ICAM2, FCRLA, GFI1B, AC073135.3, OR4C10P, KIR2DL4, IGHV3OR16-12, ZG16, SLC13A1, SUMO1P1, MAB21L4, OR2T5, BTN1A1, OR8K1, AC007253.1, SHROOM4, CXCL9, RP11-793H13.12, MTND1P3, SLC10A2, NR5A2, MTND6P16, YPEL5P1,
ARHGAP25, DRC5, RP11-118B18.3, AC018717.2, ARHGAP42P4, RP3-407E4.3, TRBV29-1, RP11-505K1.1, AC112229.1, RP11-10F11.3, RP11-409K15.1, AC063976.7, TRIM51, KIF18BP1, RP11-186O14.7, MTND6P1, MTND3P13, OR52E4, SLC25A40, PATE1, MTCO1P47, OR2G1P, ANKDD1B, RP11-597D13.7, KRTAP5-11,
UBTFL1, RP11-113C12.4, NOSTRIN, OR52U1P, OR13C7, RP11-424I3.1, RP11-35D5.4, LCT, XXBAC-BPG13B8.11, OR5AN2P, RP11-454K7.2, GPX5, OR2G3, PABPC1P8, RP4-569D19.5, THAP12P9, NIP7P3, GNG5P5, LEP, AOX2P, TPTE2P2, RPS4XP5, OR2W1, ROPN1, AC009313.2,
CTD-2272G21.3, OR7E117P, MTCO2P7, HNRNPA1P64, TOMM22P4, BPIFA1, TAL1, RP11-474L11.3, SIRT5, AC024067.1, SLC26A5, OR4P4, SPAM1, BMS1P17, RPL5P11, RP4-552O12.1, OR4K11P, SLC52A1, RAB9AP5, ARHGEF15, CUL4AP1, RPL21P107, MTND5P10, RP11-698E18.1, OR6N2,
OR56A1, CCT7P2, RP11-656G20.1, SIGLEC29P, ERVFRD-1, IGHV3-50, MTND1P28, LCE6A, MEIG1, HNRNPA3P13, MTCO1P18, RP11-401G5.1, SNRPGP20, NXPE1, FGD5P1, RP11-550A18.1, OR2W2P, MTND1P10, RP11-483E23.2, CTB-88F18.4, SLC25A36P1, KCTD18, RP4-701O16.5, ALG9, RP11-42O15.2,
ADGRE4P, AC012078.2, CARM1LP, CFL1P1, RP11-551G24.2, DLGAP5P1, OR8A1, CTD-2593A12.2, OR4E1, RP11-719N22.1, AC125634.1, VN1R78P, OR4A10P, OR7E145P, MTCO1P43, MTCO2P21, RP5-1198O20.5, NMNAT1P4, AC062016.2, RP5-908D6.1, IGKV2D-26, RP11-600G3.1, RP11-573M3.4, AC010886.2, SLCO4C1,
RP11-170L3.2, DNAH11, KRT76, MTHFD2P2, MTCO3P38, FMO5, RP11-393K12.4, NUP210P2, RPL23AP54, CD34, BUD31P1, MTND2P26, KLF18, GIMAP2, TPD52L3, KATNBL1P1, RP11-109M19.4, PRSS3P2, OR4A9P, PECAM1, MTND6P17, GVINP1, IGKV2D-18, LCP2, ABHD1,
RP11-107P7.6, RP11-638L3.4, PRDM6, RP11-274E7.1, CTC-436K13.4, CXorf66, ADGRF5P1, RP4-614C10.1, SLC18A1, RHD, KRT127P, PABPC1P13, IGKV2-10, AC010733.5, LRTM3, RP11-338I24.1, RP11-449D8.3, RP11-169L17.3, RP11-507A3.1, AC005477.1, OPALIN, UBTFL2, RP11-35N6.6, ARPP21, ST8SIA6,
OR7E96P, SPATA31D2P, FAM177B, LEF1, RP11-707M1.9, ZNF812P, IGHV3-32, EFHB, RP11-805L22.2, FAM197Y6, CES5A, IGHVII-40-1, MTND4P5, OSTF1P1, SULT1C3, OR5B2, AC012513.4, MTCO3P1, HNRNPA3P7, SMIM35, HNRNPA3P8, GTF2IP2, RFTN1P1, ACTR3BP2, HLA-DOA

Transcription factor: SOHLH2 (spermatogenesis and oogenesis specific basic helix-loop-helix 2)
